chondrodysplasia with joint dislocations, gPAPP type
Homo sapiens, GenCC gene-disease validity submissions

Identifier: MONDO:0013561

Genes (1):
- BPNT2 (3'(2'), 5'-bisphosphate nucleotidase 2): strong (autosomal recessive, Ambry Genetics); moderate (autosomal recessive, ClinGen) PMID:18695242 PMID:21549340; strong (autosomal recessive, Labcorp Genetics (formerly Invitae)) PMID:2288772 PMID:18695242; supportive (autosomal recessive, Orphanet) PMID:21549340; 2 more
